Organism: Homo sapiens
Source: miEAA, NPInter mature

microRNAs (65):
hsa-miR-518a-3p, hsa-miR-33a-3p, hsa-miR-217-5p, hsa-miR-30a-3p, hsa-miR-562, hsa-miR-99a-3p, hsa-miR-302c-3p, hsa-miR-548n, hsa-miR-337-3p, hsa-miR-99b-3p, hsa-miR-589-3p, hsa-miR-548i, hsa-miR-30b-3p, hsa-miR-548c-3p, hsa-miR-199b-3p, hsa-miR-199a-3p, hsa-miR-4268, hsa-miR-33b-3p, hsa-miR-548w, hsa-miR-548l, hsa-miR-579-3p, hsa-miR-450b-3p, hsa-miR-491-3p, hsa-miR-30e-3p, hsa-miR-509-3-5p,
hsa-miR-559, hsa-miR-30d-3p, hsa-miR-548k, hsa-miR-548d-3p, hsa-miR-875-3p, hsa-miR-214-3p, hsa-miR-20a-3p, hsa-miR-205-3p, hsa-miR-4328, hsa-miR-548b-3p, hsa-miR-557, hsa-miR-527, hsa-miR-30c-1-3p, hsa-miR-3144-3p, hsa-miR-452-3p, hsa-miR-3168, hsa-miR-1282, hsa-miR-19b-1-5p, hsa-miR-548a-5p, hsa-miR-3143, hsa-miR-106a-3p, hsa-miR-877-3p, hsa-miR-548p, hsa-miR-32-3p, hsa-miR-19a-3p,
hsa-miR-509-3p, hsa-miR-507, hsa-miR-323a-3p, hsa-miR-339-3p, hsa-miR-493-3p, hsa-miR-142-3p, hsa-miR-1208, hsa-miR-548h-5p, hsa-miR-586, hsa-miR-548j-5p, hsa-miR-3129-5p, hsa-miR-3163, hsa-miR-1244, hsa-miR-202-3p, hsa-miR-552-3p

microRNA set: HSPA2
